# ankyloglossia

Organism: Drosophila melanogaster
Source: Alliance of Genome Resources disease annotations
Evidence codes: IEA electronic annotation

A tongue disease characterized by an unusually short, thick lingual frenulum, a membrane connecting the underside of the tongue to the floor of the mouth.

Associated genes (1):
- rk (rickets): implicated via orthology, IEA based on Lgr5 (Mmu)

Identifier: DOID:0060604
Synonyms: Ankyloglossias; partial ankyloglossia; partial ankyloglossias; tongue tie; tongue ties
Parent terms: is a tongue disease
